Factor: SFPQ (splicing factor proline and glutamine rich) (part 2 of 6)
Species: Homo sapiens
Database: GTRD 20.06
Method: at least one ChIP-seq meta-cluster of the factor in the promoter, -1000 to +100 bp from the transcription start site

Bound genes, continued:
KRT18P56, MCCC2, NLRC3, MTSS1, ENSG00000229932, TMPRSS4, GNG2, NEGR1-IT1, UBXN2B, NABP2, IGF1R, MYOT, MTND4P15, RNU2-58P, LINC02361, LINC01962, RNF20, CDK5RAP3, AC026740.1, LINC01998, RUSC1, ITGBL1, ENSG00000220505, SYBU, HIPK1,
RN7SL50P, ENSG00000234932, ODF2L, SMAP2, BRD8, ZFP36L2, CNPY1, MOCS2-DT, C9orf40, SRL, C10orf95-AS1, NAGK, FAM43A, ENSG00000254487, UBTD2, ENSG00000223635, TRMU, ENSG00000241103, SMARCD2, ENSG00000231726, FAM81A, KRT10-AS1, SRRM2, AC012170.2, KICS2,
OR51A9P, NR1D2, ENSG00000255700, KDF1, HIPK1-AS1, HRC, FIRRM, LINC01487, LINC01757, PAH, PLEKHB1, RNF14, ENSG00000255639, H2BC18, ABCC10, HILPDA, PDRG1, CD244, CCDC57, PPID, DYNC1H1, ENSG00000282218, MOB1B, RPL23AP11, TIMM8B,
TTC7B, RIPOR3-AS1, STK3, RPL32P18, BNC2, AC006003.1, MTMR2, AC027449.1, EIF3E, LINC03065, NFKBIL1, MIA2, DUSP23, C19orf73, KRIT1, NEK9, SLC35A5, IFNA11P, ARPP21, ACTR8, RPL5P10, ENSG00000254893, GLYR1, ZDHHC1, FA2H,
ENSG00000237417, MIR520D, EXOC5P1, TSPAN31, SCOC, LINC01192, VAPA, UGT3A1, TK2, SPATA6, RPL17P32, BSDC1, ANKRD37, LINC02064, H2AC11, TMEM11-DT, BROX, UBE2Q2, GTF3C4, ZNF350-AS1, LYRM2, LINC03016, NFIA, ENSG00000119812, GRB2,
PCBP3, AKAP6, AC015522.1, ENSG00000240919, NEDD8, RBM19, DCPH1, H2BC11, OLA1P2, WDR77, FRYL, TP53RK, DPYSL5, LOC124900269, PLAAT2, VSIR, MIB1, AC104758.2, TMEM25, ZWINT, ENSG00000225209, WDR17, LINC01393, CALR, MED4,
MYNN, FAM110A, ENSG00000230184, ENSG00000279834, VPS13A, DCHS2, L1CAM, FOXP1, INHA, RPL31P11, PPP1R10, SCARNA2, AC091564.2, ENSG00000251333, KIAA1328, PRRX2-AS1, LAMA4, MGARP, RNA5SP187, DUSP16, FUBP3, CD164, AC020907.4, MAZ, TTLL11-IT1,
RCOR2, ENSG00000249140, NOTCH1, CBARP, PAMR1, CHL1, G2E3-AS1, ENSG00000257823, SUMO2P19, AL133342.1, ZC2HC1A, AC011591.1, VPS36, ARMCX4, MIR3659, ZNF622, RN7SL74P, ANO9, SAMD14, THOC5, HMBS, ENSG00000232728, ENSG00000278404, RPL7AP8, ENSG00000259556,
ULBP3, GCAWKR, ENSG00000280225, SLC35A3, ABHD11, RNU6-1331P, ENSG00000273004, VPS13C, MFN2, EME1, STMN1, SNX2, ENSG00000258080, SEZ6L2, RPL31P28, SQLE-DT, CCDC14, MAGOH, FO704657.1, UQCC4, SFRP5, EFCAB12, TSFM, C1RL, ENSG00000238189,
AL162391.1, DNM1, BRIX1, POC1A, PDZRN4, ENSG00000259461, TBX4, SH3GL1, ADAMTS17, TBC1D4, UBE2M, DDX41, ENSG00000259350, KPNA4, SHPRH, HSPA8, PSMD7-DT, ANO7, RTF1, MIR6070, RNF167, RPS27AP9, SIRAL2, RCOR3, RPS20,
RINT1, ZNF576, NLRP11, SLC35B1, RNU6-313P, CCDC86, SPATA8, ENSG00000243501, SLC30A2, ASB8, TBX21, PINX1, TENM4, RPL21P8, MAPKAP1, H2AC16, MIR1246, ENSG00000225025, ENSG00000270562, RPS16P7, KMT2A, OTOA, PSTK, RN7SL700P, IRAK1BP1,
ENSG00000268412, ADCY9, DDX12B, WDR35, UBLCP1, RN7SKP94, COL28A1, ENSG00000254966, ENSG00000244171, RN7SL688P, ZNF674, ENSG00000225671, CASP2, AC093916.1, ENSG00000279106, MARCHF3, PKD2, COX18, SNAP91, AP005357.1, ENSG00000266227, CRTC3, HGS, ENSG00000279880, KCNC2,
LINC02432, ENSG00000269800, CD37, TRAPPC3L, AL136501.1, ERF, AC015802.4, TTI2, ENSG00000248930, RN7SL66P, PPFIA4, MIR548I1, CPAMD8P1, ENSG00000280417, COTL1, IBA57, ENSG00000226933, EVI5, CDYL, AL359237.1, SMUG1-AS1, ENSG00000239912, H4C5, ENSG00000251396, TSPAN19,
DYNC1I2, HIP1R, NCDN, PLA1A, ENSG00000258656, EPHA10, LINC00898, AC005920.3, ZNF747, ABHD14B, SDC2, TUBG2, ENSG00000214657, MTMR1, GLMP, ARFGAP2, ENSG00000246448, AC007950.1, RASSF4, BCAS2, HECTD3, SETD1A, DLST, KMT2C, REEP2,
SUCLG2, LRP6, CPA5, ENSG00000256077, AC037459.2, SFMBT1, IQSEC3, ENSG00000239443, STYK1, MTCO3P16, PDIK1L, CPSF2, ENSG00000267648, COPZ1, MCRS1, ACSM2A, TSPYL4, MYBBP1A, XKR9, RAD52, ZNF79, MRFAP1L2, RN7SL509P, AC040934.1, THTPA,
ENSG00000224128, SERINC4, RHPN1-AS1, ENSG00000215478, CUTC, WDR70, ENSG00000244561, AL136295.6, GARRE1, SEC61G, ENSG00000248740, NIPSNAP2, WWC1, ENSG00000250913, DOT1L-AS1, HCN3, LIN52, AC084116.1, AC003965.2, NSG2, ENSG00000274594, CADM4, AC009387.1, ENSG00000277599, RN7SL78P,
PGP, NCF2, AC009407.1, ZFYVE28, AC026523.1, AP001160.2, SNORA14B, ARMC9, NIFKP8, NLN, ACTR1B, ENSG00000276965, MYL6B, TBXA2R, RNU6-1059P, CENPL, ENSG00000258107, LOC100420084, GORASP2, MCMDC2, ENSG00000225984, AC017116.1, AL136982.2, EPHB2, SIRT6,
RNU6-500P, RPL18AP10, LOC124900916, ATL2, CDCA7L, LOC107984948, ENSG00000227952, RPL38, ENSG00000258675, IPO7, MYT1L, ENSG00000235672, AC068205.1, UBE2G2, HGD, Z93930.3, SNHG1, HAUS6, AC087439.1, TMBIM6, RPL23AP3, LOC101927661, DNAAF2, LINC01258, MCRIP1,
TUBB8P6, FBXO17, LOC105379196, AL049536.1, CRYZ, AL627171.1, ATAD3A, ENSG00000254727, LINC00877, AL513324.1, PRIMA1, PCBD2, RMDN1, LIMK1, NDUFB4P6, ANKRD17, CREG1, TUBG1P, ENSG00000237782, NUDCD2, RPL7AP42, RBX1, RN7SL285P, PINLYP, AL031432.3,
MRPS11, NPIPB14P, MYBPC1, PARP10, CUL5, PTER, SARS1, RBM15, RNA5SP125, DPY19L3, NR2F2-AS1, ENSG00000233547, PPIAL4C, SH2D6, APTX, FMO3, RNA5SP279, FGF10-AS1, ARL14, AC004594.1, INTS15, AC100832.2, ENSG00000260382, ENSG00000255003, CNOT2,
OTOGL, SPMAP2L, LINC01572, ALDH1L1-AS2, FGD5P1, RBM14-RBM4, SLC25A21-AS1, MYO18B, ENSG00000272724, DDIT3, LINC02753, B9D1, AMMECR1, PLRG1, SNORD1B, PSMD12, ENSG00000254010, RNU4-22P, EPB41L5, SNORD95, CFAP36, HRG, RNU1-96P, ENSG00000280107, ENSG00000220370,
ITGB1BP1, ENSG00000273155, LEMD2, RBBP4P2, UTP4, AC036176.3, ETV5, TAF13, LINC02466, ARRB2, ENSG00000253237, ENSG00000224157, CASD1, ENSG00000276991, AL365258.1, AC113346.1, KIFC3, CEP41, RNF217, FANCM, HYKK, ENSG00000120341, LOC101929609, SDAD1P1, RNU5F-7P,
ENSG00000249056, CFAP161, CHST8, TRMT6, MYO1B, NKAP, ENSG00000249307, HHATL, SLC25A26, PRR11, MIR518B, COL6A1, PLPP1, LOC105372430, TMEM202, PKDREJ, ZCCHC8, ENSG00000259493, HIRIP3, MED28, GADD45G, SOX2, DDB1, ZHX1, TRAPPC1,
TSPYL5, DLGAP1, DGKQ, CLDN2, CTSB, CCT6B, ENSG00000189145, VPS13B, SLC29A1, KAT7, STK31, TUT4, LINC00351, RSRC2, TMEM218, EXOC2, ENSG00000256056, ENSG00000276784, HNRNPA1P17, ANKS1B, MEG3, ENSG00000231841, CALCOCO2, NUP153, RNU6-179P,
ACRV1, ENSG00000257135, AC011472.3, FAT1P1, SH3BGRL3, ENSG00000280359, TYW1, SOFU1, EDC4, ENSG00000244155, AL137078.1, SLC2A5, RNA5SP509, SBDS, P2RX4, ENSG00000279171, ENSG00000241411, RPS29P6, ENSG00000224629, AC022395.1, MIR3682, ENSG00000237745, TBX19, MIR3143, RPL7P30,
ENSG00000280266, DDX18, RPL6P27, KASH5, PRORP, INPP5D, PITPNM3, TMEM11, ENSG00000255163, MYO3B-AS1, SOX14, ENSG00000250986, RNU6-809P, SEL1L, AC109492.1, SPRR2F, AC117473.1, CIRBP, PABIR1, TEKT1, KCNT2, ENSG00000232793, RNA5SP196, MRPL44, DDIT4,
LOC124904498, AC018557.1, ZNF252P, UNKL, TIMM44, ENSG00000227663, RNA5SP146, ENSG00000232229, ENSG00000237350, ENSG00000230097, CADPS, PRAMEF20, KCNMB3, ENSG00000259943, LOC100130357, RN7SL619P, LINC00254, AC008572.1, ALDH18A1, AC100793.2, FAM24B, ZNF793, MIR3914-1, RPL5P18, PABPC4,
ENSG00000278877, ASMER1, AC018755.1, CDC73, CEP83, MAF, DGKA, QARS1, WDR6, TMEM182, ZNF384, TLR2, DRC4, FTSJ1, CAMTA1, NSMF, ENSG00000225701, SNORA40C, KLC1, FRG2LP, ENSG00000258462, ENSG00000270745, ENSG00000263934, UBE2E2, ENSG00000251450,
ENSG00000261080, ZBTB1, VARS2, RNU4-83P, ENSG00000238266, BAG1, SMARCB1, CROCCP2, TRAPPC9, MYCBPAP, FBXO8, SLC38A4, AC008735.1, ZNF680, ENSG00000263648, PROS1, ENSG00000269118, NPAS1, PTGER4, FKBP3, PHYHD1, ENSG00000225125, OLMALINC, MATN2, MIR4457,
TNFSF15, SRRM5, LOC105371143, RYR3, TPD52L3, ENSG00000258739, CEP85, ENSG00000237126, ENSG00000203546, ZDHHC17, DIAPH3, RNU6-563P, FABP4, INVS, FADD, INO80B-WBP1, ENSG00000249176, TRAJ5, CSRNP2, AC015712.4, RNF39, LINC00698, LINC02554, NCOA2, HDLBP,
OR5M7P, AL139254.1, ENSG00000259550, COX10, ABCA13, GOLM1, ENSG00000235298, IER5, SOWAHCP5, RTN4IP1P1, TIA1, ASCC2, APP, CAMTA2, SARAF, VARS1, NEDD4, ENSG00000232114, SNORD1C, CTAGE14P, ABCC5-AS1, RNF217-AS1, CCDC40, RPL23AP81, NCAPH2,
LOC100419553, RPL13AP16, NDUFB5, ENSG00000279326, SEC24D, BMP7, TEX26-AS2, ENSG00000254124, ENSG00000264281, POGLUT3, LINC01668, PTPRC-AS1, ZNF468, MIER1, MREG, MSL1, TDRD1, AL121999.1, RPL6P13, LINC01584, HOXD12, ENSG00000238077, HILPDA-AS1, GRM7, CFAP20,
LINC00606, ENSG00000277971, ZBTB33, KRT18P32, ZNF263, FSIP1, FKBP1C, LCA5L, ARID4B, AC090510.2, MTDH, ENSG00000236540, PRKAR1A, AC243960.1, FAM53B, AC012676.3, ALKAL2, TMEM277P, ENSG00000234001, USP3-AS1, KLHDC2, SNORD54, ENSG00000237525, AL731577.2, AC126773.6,
ARL2BPP5, SNHG20, RGS3, THNSL2, LOC105370103, CHST10, ENSG00000235411, LEPR, LOC101927468, AC087190.3, LOC100507053, RPA1, CRYGS, CERS2, LCP2, CLHC1, ARHGAP32, RAET1M, HBG1, ACTR5, RAD21, DPH1, ENSG00000227018, PCP4, PABPN1,
PEBP4, UBE2F-SCLY, ENSG00000235105, ACBD3, LINC01275, PARP6, JPT1, TTC28, ENSG00000226196, POLG-DT, WWTR1, CTAGE7P, SELENOI, CSGALNACT1, LINC01837, ENSG00000224540, RPS17, DAPK3, CCT8, ZC4H2, MIDN, LINC01128, CRYGGP, Telomerase-vert, RIC1,
APELA, ENSG00000267557, ODAD1, TMPRSS11A, VAPB, RBM41, MTND1P34, ASPA, MIS18BP1, LSAMP, AL359081.1, AL358334.1, NMNAT2, LRRC57, B4GALT1, REPIN1, ENSG00000280443, FOLH1, DOCK10, DNAI3, EXOSC2, MIR199A2, PHF21B, NOP9, ITPK1-AS1,
PIP4K2B, ENSG00000281523, ENSG00000276302, ENSG00000227011, ANKRD44, ISY1, AP3M1, ENSG00000230618, BBS9, AC092078.1, RPS15P4, ENSG00000281760, PCARE, ENSG00000249085, TPTE2, JAGN1, AP000873.4, MT1JP, SLC25A29, CYFIP1, LOC124900311, IGHVIII-38-1, GUK1, CYSLTR2, PRSS23,
SLC25A30, MTATP6P8, ENSG00000237990, ENSG00000272562, KDM5C, RAMP2, AC064834.1, RPS6, YOD1, AL162426.1, KDM1B, ENSG00000232559, ANHX, ZMYND8, ATAT1, SNORA38B, AP002761.2, ENSG00000251301, GPSM3, C6orf141, AC114316.1, SMC3, FAM162A, AC018730.1, VPS37B,
CD83P1, IMPACT, AC006449.6, ENSG00000253552, FOXA2, KPNA5, AC010504.1, TNRC18, TCP1P2, ENSG00000223679, AC093849.1, ENSG00000241385, ASAP3, ENSG00000253072, ANK3, RPL23AP1, ENSG00000259773, BBC3, LINC00602, ABR, H2AC20, COQ4, PLA2G5, IFT56, ACE2,
AL161756.1, ENSG00000255213, CHERP, AF213884.3, ENSG00000233778, AL138767.2, ENSG00000268015, GPATCH11, C10orf105, PTPRC, CLDN7, SCO2, CAPN15, H2AC12, AC010719.1, AP001610.3, IL13RA2, ENSG00000241439, TAX1BP1, BAIAP3, COLEC12, TMEM134, SACK1D, MARS2, ARNT2-AS3,
AC093831.1, INSM1, ANAPC13, ORAI3, ENSG00000257885, LOC101927605, ARL6IP6, BMAL2, ENSG00000267305, OSGEPL1-AS1, LINC03078, CMKLR1, KRABD1, ENSG00000260702, LINC03062, RBM17, ARGLU1, ENSG00000259078, LMBR1L, SCAND3, SLC38A1, SNHG32, MSANTD3-TMEFF1, LRIF1, ENSG00000204787,
DPP8, EEF1A1P22, TNFRSF1A, ZNF891, ENSG00000227725, MIR1268B, AP001107.5, LOC101928782, CDK2, ZEB1, TARS2, HK1, SCARNA8, MIR3188, RGSL1, ENSG00000225055, KNOP1, TIGD7, RPL26P33, LAS1L, CKB, ZNF3, ENSG00000253784, INSIG2, AC009137.1,
GLS, LINC01089, ENSG00000182230, LRIG3, MALSU1, NADK, TRIM64C, PSMD5, ENSG00000254572, AC116021.1, ENSG00000232369, GPATCH3, TTC1, C14orf119, HPS3, SLC19A1, RGPD3, H4C12, TYRP1, COXFA4, CLIP3, MMP17, ENSG00000262316, ENSG00000256407, ENSG00000203497,
PRRX1, AP005432.2, MIR6814, SUCLG2-DT, ENSG00000227491, COL19A1, LOC124905269, RBMXL1, CLASRP, DNAI1, CAB39P1, RTF2, SPATA31D1, G6PC3, POU2F2, AK9, ZBTB43, COMMD10, TMEM192, ENSG00000232046, ENSG00000280254, ENSG00000231395, EEPD1, SCD, IFI30,
MGST1, SEPTIN7-DT, ENSG00000214748, TOE1, MRPS2, ZNF654, MIR548P, ENSG00000186940, AC022730.3, ENSG00000189295, ENSG00000254187, LINGO1, RNU6-810P, ENSG00000279690, CHMP3, ATP13A4, RAB35, PCNX4, AL713866.1, LPAR6, ANKMY1, AC007513.1, ARRDC2, TUT1, ZNF84-DT,
ENSG00000212541, ALDH1A2, CCDC90B, MIR140, LCTL, ORMDL1, RFTN2, OTUD3, PCMT1, SNX8, LOC100421093, ENSG00000226723, SIAE, USP25, ZSCAN16-AS1, ENSG00000250662, FBRSL1, ASIC5, LINC02281, AL023806.1, AC073429.2, FKBP4, ENSG00000216676, PELATON, AP000426.1,
RFPL2, GOLM2, SLC39A6, DDX59, ALKBH7, LINC00334, RN7SL716P, ENSG00000248685, ENSG00000254286, BUD31, MRC2, AC136285.2, ENSG00000230832, RPS27A, HOMEZ, PRMT1, AC127496.3, MTRF1, TM9SF1, CYSTM1, HSPA2, ENSG00000226986, TGFBR2, FCHSD2, LOC100996696,
AC079766.1, ADGRE5, SMC2, SNORD56B, ATXN2, RNU1-58P, RN7SL756P, RN7SL745P, GRM8, AC004584.1, SPEF2, AL139354.1, C5orf47, NIFK-AS1, MCF2, PDCD6, C2CD2, SLC17A2, RANBP6, ASAP1, CDC50A, TPK1, NDUFV1, ENSG00000280017, WIPF1,
AC012668.2, DCN, OSBPL3, AL031687.1, AL512598.1, FDPSP4, ZNF425, ZNF34, RN7SL308P, ENSG00000254262, ABHD12, AGBL5-AS1, HEXA-AS1, MARCHF6-DT, RNU6-199P, ENSG00000249738, SFT2D2, ARL6IP1, MYOCOS, ENSG00000277732, DNTTIP1, TTI1, RPL7P39, BCL3, ENSG00000230160,
C4orf46, AC055811.1, CHD6, RTL6, PPP1R3A, PGPEP1L, RNU6-492P, RNU4-82P, EMP3, MYO1F, TFB1M, MIR200CHG, ENSG00000258981, ENSG00000244301, OR51J1, SEMA4D, KPNA2, IRF7, AIMP2, ENSG00000255583, ARHGEF9, MACIR, SPINK1, RPS2P17, TAC1,
AC010973.2, MCUR1, SBF1P2, ENSG00000253981, NDUFA11, BBLNP1, RNU7-61P, CHRM4, MFF-DT, IL19, KRTAP9-6, AL049835.1, SCHIP1, AC093607.1, LOC340512, KCNK6, MLKL, ENSG00000222005, RPL7AP41, ITPRID1, UFL1, AC007384.1, CANX, CCDC30, MIR188,
ENSG00000250962, OVOL1, SEMA3B, ENSG00000234355, MT-RNR1, DIO2, OR51F2, RPLP0P8, FRG1JP, ENSG00000280109, RTL8A, PRPSAP2, MEF2C-AS1, THBS3, C3orf18, TTC7A, HASPIN, MEIS2, RPL17P39, TNS2, FAM99B, BCL7A, SLC25A51, CARD19, PRLR,
ZNF566, PLXNB1, EPOR, HNRNPA0, PIGB, PFKP, B4GALT7, ENSG00000228432, ZNF799, ANKRD66, MRPL11, CCNE1, ITGAEP1, RBM24, TIMELESS, ENSG00000258968, HAVCR1, ZMYND12, SFN, PDXDC1, VMP1, BRD3, ENSG00000223745, PRXL2AP1, AC005625.1,
AP1G1, RN7SL432P, THUMPD2, NELL2, UNC93B1, ENSG00000267142, ENSG00000260036, KCNIP4, HHATL-AS1, PARP1P1, DDX19A-DT, ENSG00000213331, TFAP4, ENSG00000275110, MFSD2B, ENSG00000225914, TMEM201, CHMP7, RPL13AP18, BCL2L1, CEACAM18, ENSG00000280120, PITRM1, OOEP, ENSG00000237428,
XTBD1, RNA5SP502, ZNF418, AL117335.1, HGFAC, CD19, RNU6-8, B4GALNT2, AC015712.1, AC026691.1, SST, ACAP2, LZIC, ENSG00000272431, AC106822.1, NRXN1-DT, SOX3, SNORD29, SEPHS2, MED13L, GRM5, RNH1, ENSG00000258778, SEMA3C, MBNL3,
GPT, LINC01224, ENSG00000220908, ENSG00000259161, MIR500B, AL031274.1, ENSG00000240667, BTN2A1, ADGRL4, SRP9, RABGEF1P2, ENSG00000238153, TSC2, NEK10, DCK, GYG2P2, AL606834.2, FAM151B-DT, COQ3, HSF2, SPACA1, TERF2, NIPAL4, SBNO2, IL25,
RNU7-161P, ENSG00000251464, ABCC1, FBXW9, GCSAM, ENSG00000236818, ENSG00000261779, ENSG00000280439, BRD9P1, IGFBP7, ENSG00000257658, RNU4-50P, PDHA2, ENSG00000259413, PCDHGA7, LCE4A, MIR142HG, TMX1, RPL21P137, UNC5C, ZBTB20-AS4, TGIF2, AP003550.1, PSTPIP1, ACTN1,
AC011511.3, LOC124903595, AC117430.1, MED12L, ARHGAP25, NEURL4, RPL7P33, ENSG00000253823, FBXO21, ENSG00000241532, SNORA47, ZIC1, KIAA1614, USP33, NRP2, MRM3P1, STARD10, RIC8A, CRCP, RNU6-999P, TSHZ1, STRN3, RPS25P3, ENSG00000258566, ELP5,
ACADS, SLC9A6, LINC01143, SCAF8, ENSG00000224273, EHF, ENSG00000280987, AURKAIP1, TSSK3, USP15, BTG2, IGFALS, ARHGAP10, FLRT2, ATP4A, ENSG00000279133, ENSG00000261259, ARMC8P1, RPS2P5, AC103794.1, ENSG00000267685, S100A16, MSI1, BFAR, GXYLT2,
TDRD3, AL110505.1, RNU2-25P, PHKG1, BICD2, GTF2E1, RBBP6, IMP3, TTC9C, LARP1, CDKN1C, LIPT2-AS1, LAMTOR5-AS1, PPP2CA, ZFP91, CLK2, CNOT11, ENSG00000268751, GDF5, SLX9, ENSG00000245904, PCDHAC2, SNORD114-25, P2RY6, HSP90AA6P,
SNORA21, ENSG00000279649, SLK, ENTPD5, PTPA, ENSG00000277948, LOC100418768, RAB33B-AS1, MARCOL, BOD1L1, CFAP20DC, ENSG00000234556, MIR4512, GABRA2, RNF128, ENSG00000260714, DPAGT1, FOSL2, FTMT, SERINC5, ZNF18, AC067750.1, BLOC1S5, MIR4278, ATG16L1,
ZNF281, GPR176, OCLM, RN7SL604P, CKMT2-AS1, FOXA1, ENSG00000180385, EYA4, RNU6-295P, LSM5, BRK1, RPP38-DT, STC2, BTF3P6, ARHGEF6, MIR345, FAM168A, CLPTM1L, UBQLN2, SAT1-DT, RALA, KRT18P48, OSBPL8, SP3, ENSG00000279007,
LINC01162, SAE1, OR1L3, GUSBP12, CYP4A27P, NOSIP, CUL4B, RNA5SP260, ZNF525, RNU6-409P, AC009336.1, RAN, LINC02823, PYCR1, ENSG00000256448, AC018558.2, TPD52, ARHGAP17, CTXN2, UTP18, C1QTNF2, AL391834.1, SRFBP1, RBL1, ZNF487,
MIR7-2, TARBP2, LOC105371335, EIF4E1B, TRIM17, USP39, SPOUT1, AC034234.1, PTCD1, NLK, SNORA62, PMPCA, CMTM1, ENSG00000249582, LOC100507250, RNU4ATAC17P, ACSM3, AC020891.3, ARL6IP4, ENSG00000280325, CPEB2, ITGB7, AC074011.1, ENSG00000232600, LHCGR,
ANKRD60, XYLB, AL356361.2, AC135048.3, ARPC5, RPS19BP1, ENSG00000267002, PIK3AP1, GLYATL1, ENSG00000224795, MT-TS1, FAM76B, PIK3C2B, ZNF860, MKLN1, TPBG, ENSG00000254517, HDAC3, DEDD2, RANBP17, TBCB, FARSA, ENSG00000251552, OSBPL7, SMARCE1,
KDM8, ENSG00000251974, DOCK4, ENSG00000277460, ENSG00000277986, CRPPA, ENSG00000232699, TRAJ6, SYCP2L, ENSG00000258469, ALCAM, RN7SL275P, RPN2, SYT16, MCRIP2, UBR5, CA4, SYPL1, GFM2, ZNF652, MIR4674, C1GALT1P3, LINC01844, SGIP1, RPL23AP79,
TSPAN32, LINC02583, MED22, NPHP3, MIR4295, SS18, MYO5C, WARS2-AS1, AL592166.1, ENSG00000236107, PARP11, ENSG00000236156, COL6A4P1, MOGAT2, DENND6A-DT, ADK, PITHD1, ENSG00000245958, CDKN1A, ENSG00000241353, RNU5B-1, RPL26, ENSG00000240477, ZNF451, EGLN3,
PTPRCAP, ANKFN1, ENSG00000250474, FTH1, FLACC1, MRPS35P2, LOC101928053, NINJ1, ENSG00000226427, DPRXP3, WDR47, ENSG00000220267, TARBP1, STAB1, AC000067.1, PCCA, ZC3H18, RARA-AS1, ANKS3, DAPK2, NUDCD1, SLIT2, ENSG00000259032, ENSG00000233476, MRPL1,
ENSG00000215296, PRICKLE2, ENSG00000258996, ENSG00000214132, LAYN, ENSG00000235879, ECEL1P2, ACAD8, NAB1P1, ENSG00000232350, RAB28, SYP-AS1, LSM6, SNORD43, ANO6, MT-TN, ASIC3, ZNF687, NAA15, AC010735.2, ENSG00000234147, AC091180.5, ENSG00000272273, MIR7856, ENSG00000267561,
ODC1, ENSG00000234350, TMEM9, ENSG00000253798, ENSG00000258253, EMCN, ENSG00000241022, GRIK2, ANAPC11, ENSG00000187695, ZFAND2B, GPHN, AP1S3, RYK, AMMECR1LP1, RPS14, TTLL5, ENSG00000260104, ENSG00000256557, RNU6-1149P, ZBTB10, SCGB2A1, ENSG00000204685, TMEM209, MRPL35,
AL121790.2, AC011525.1, CSF1, HNRNPAB, MANF, UBE2S, SLC7A2-IT1, LINC02309, ENSG00000212528, ENSG00000259246, RABEP2, AC105429.1, LINC01322, LIMK2, RGS6, ENSG00000261485, AL359921.2, ARF3, ENSG00000224032, ENSG00000259522, TTC21B, EIF2D, ENSG00000283411, CLNS1A, C2orf80,
PSMG1, NABP1, RFPL3S, ATRX, FLOT1, ENSG00000256393, CLDND1, COX8CP1, IFNK, YTHDF2, MTCO2P33, NDUFB6, NT5C, TLX1NB, TXNDC12, OR7E129P, MCHR2, CHD4, LOC105375344, DBNDD2, H1-8, BRSK2, ZDHHC6, AC018697.1, SPATA20,
TSKU, CCT6P2, SNORA22C, AKR1D1, LINC01502, ARIH1, HSPA14, TRIM51JP, ENSG00000251508, ENSG00000273179, ENSG00000249599, RNU6-34P, UBL5P4, ENSG00000145075, ZNF575, JTB, ENSG00000255204, LOC100289479, ZMYND11, NEK1, GSDME, ENSG00000251107, ENSG00000228657, ASF1A, RBP1,
LOC105371129, PSMD10, FRMD4B, ENSG00000272192, SNX29P2, POLR3B, RUSC2, THAP9, SLC2A11, MYO1B-AS1, TOP3B, ZNF93, ADAR, SFI1, RALBP1, ENSG00000265401, DBF4P2, ENSG00000237848, PATJ, PAM, LINC00269, MIR660, C7orf78, TRCR1, AC079352.1,
IGHV3-29, AGO1, RRAGA, RPS12P28, MHENCR, AC012322.1, CLIC1, AC084262.1, RFC1, MXD1, CECR2, AC005229.4, ENSG00000281331, SLC27A6, DERL2, ENSG00000186854, MTDHP3, SDF4, RNF187, COX6A1, PHF3, PID1, ZMPSTE24, KCNN2, ENSG00000279656,
LINC01524, THAP12, ZNF517, STRAP, ASZ1, PRPF39, RPS15AP1, NDUFB9P1, DIRC3, AC010336.1, TIMCC, LINC00426, SLC30A8, LINC01625, ENSG00000262962, EEIG2, ARMC7, BTD, SPEF1, AL121906.1, EIF3D, ZBED8, ENSG00000248122, RNU6-431P, USP44,
MT-TP, RHOC, AC012645.2, ENSG00000227195, UMLILO, ETNK2, ENSG00000237620, DDRGK1, RNPS1, ENSG00000228543, ENSG00000279691, RCVRN, ENSG00000251182, CNTROB, ZNF775, POU6F2, AL365181.3, ENSG00000215210, POLE4, GLE1, RLIMP3, CCNG2, ESR1, LAMB1, ZNF461,
RNU6-600P, SRSF12, CYP11B1, EFTUD2, DKK1, AL445430.2, DUOX1, TREX1, ENSG00000280419, PSPC1P1, C19orf12, ENSG00000242970, BTN1A1, RPL6P10, LOC124903667, RPS4XP16, CDIPTOSP, BHLHE40, USP51, NANS, ADORA2A-AS1, IFT88, AC005034.5, ENSG00000274755, ENSG00000258256,
ENSG00000275038, AP2A2, AP1G2-AS1, LINC02274, ENSG00000226056, LOC101927237, BCDIN3D-AS1, THRAP3, PSMD6-AS2, AZGP1, FAM25EP, TRPC4, ENSG00000270558, ENSG00000248245, AVPR1B-DT, OR7E162P, ENSG00000259592, TUBB8P7, KCTD7, ANKRD13D, MAP3K8, ENSG00000239978, VPS8, ENSG00000268230, DAG1,
AMZ2, ENSG00000270177, TAS2R50, ENSG00000269741, ZNF841, ZBED5, ENSG00000254518, ENSG00000270313, METTL1, TNS1, ENSG00000179031, HNRNPH3, RNU6-933P, PHYKPL, MEX3C, ENSG00000245768, SLC15A4, TAOK2, FRMD6, ALDH1A3-AS1, CNOT7, GNPNAT1, ENSG00000260882, ACSF2, SNHG12,
AC026355.2, ENSG00000227175, TEDC2-AS1, ENSG00000233830, KIAA0513, LYSMD1, RN7SL116P, LARP1B, EPC2, CLGN, ENSG00000215790, DNAH14, CREM, HOXA7, ENSG00000257062, TMEM126A, TRIM37, PIGL, RNF32-DT, AL050402.1, RBFADN, ENSG00000273340, RN7SL525P, MASCRNA, PIGQ,
ASTN2, STIP1, ZEB2, AL121672.3, ITGA8, C11orf71, OSER1, CFAP100, CDH24, YTHDC2, CATSPERT, ENSG00000252787, ENSG00000214826, CAMK2N1, HOXD9, DEMA1, HEY2, ZSWIM8, ZNF610, ADAM19, SLC16A14P1, SMG9, LOC105372710, OBSCN, IMPG1,
SLC7A11, LINC01756, PLEKHG6, IGSF23, MRPL50, AL359694.2, ENSG00000272639, CST2, XBP1, NSUN5, TRIM29, CHTF8, LAMC1-AS1, HTR4, ENSG00000272752, TRIB3, ENSG00000259838, MANEAL, CRBN, ZNF606-AS1, ENSG00000231859, PTGFRN, FOXD4L1, DRC2, RNF114,
SATB1, MYRF, CDK2AP2, HMCN1, PSORS1C1, GRAMD1B, ENSG00000250968, ACAN, KCNIP3, ENSG00000261611, SLC50A1, ENSG00000249743, CYB5D2, ENSG00000274775, SKA2, RPL37A, MFSD1, MALRD1, CSNK2A1, ADAM30, ENSG00000267165, VGLL2, ACAA1, ENSG00000234872, DHRS1,
RNU6-315P, MTMR3, PDE4A, DGCR10, LINC02439, MIR378E, GTF2H1, TTC23L-AS1, CALCR, ENSG00000225138, NLRP4, LRRC75A, MOCS2, SLC27A3, RPL26P11, MIR6880, ENSG00000212555, NR2F6, EIF4G1, GOLGA6L9, NOL6, SPTBN2, BCL9, MT-TI, SEMA6A-AS1,
SCAP, ENSG00000227077, ENSG00000278859, ENSG00000204196, OR11H5P, SPINK13, AL691403.2, ENSG00000275161, MIR3150BHG, AL441943.1, NDFIP1, SLF2, AC023347.1, LACTB2-AS1, RPS26P45, SUN3, LINC01482, PCSK5, AC087190.2, TTF2, ENSG00000279799, ENSG00000185641, EPB41, LINC02377, SNRPG,
CD2BP2, PLAAT1, PON1, AC005072.1, EPHX3, BDKRB1, ZNF341-AS1, AP003555.1, ACSM1, HIPK4, KIF15, ZBED5-AS1, ENSG00000226342, MAPK9-DT, AP001363.2, MYHAS, ENSG00000258173, USP37, SNORD42A, AC027541.1, EEF1B2P2, CAND2, ZSCAN5B, ENSG00000253785, NOVA1,
RUBCNL, LAMTOR5, NUDT15, CDC123, AC005632.5, MEFV, TRBV7-1, ENSG00000233851, MCM3AP, MCM5, SKAP1-AS2, DOLK, AL137026.1, DDX54, SRRM3, RRN3P1, ENSG00000215006, JUN, CLEC2L, PSMD4, KAT6B, SGK3, PAWR, LOC124900339, LRRIQ1,
ATG12, NME1, AC090510.3, TUFMP1, AL157932.1, RAB21, LOC105375903, ENSG00000254088, TZMP1, OR2L5, AC009262.1, AL031432.1, PECR, ENSG00000259983, AC024651.2, AC060809.1, LECT2, AC096669.1, POLDIP3, LOC124901405, SNAP47, EED, MZT2A, AC005041.3, ENSG00000250346,
TMEM216, C19orf81, ERMARD, BCAT2, COCH, MIR9-3HG, NRL, RPL5P20, B2M, STXBP5-AS1, SLC17A1, ENSG00000213060, ZNF300, ARF4, ENSG00000257599, SPACA6, KLHL35, AC023632.6, TRIM55, ZNF706, ERVFRD-1, RNA5SP84, ACE, LOC101929270, NRN1,
LINC01849, AC090607.5, PDE11A, RABGAP1, RPS27L, SUCLA2, NARF, SEC1P, C17orf47, RAD17, RPS26P30, ILRUN, RPS9, AGXT, RDH5, BRD10, BATF2, RNU2-59P, CCNJL, RAP2C-AS1, MIR5706, PCMTD1, CYB561D1, RPL36AP51, GPN2,
OLIG2, CNTNAP2, ENSG00000229143, CDKN2C, ENSG00000254616, MIR520A, AKT1S1, RER1, SLC39A9, CRX, ENSG00000247317, ZNF335, AC005828.5, MEST, PIPOX, SLC2A13, ENSG00000272657, ENSG00000197364, LDC1P, CYP2T3P, CES4A, ENSG00000232943, ENSG00000231032, TPI1, NBR1,
AC024575.1, ALDH6A1, SHANK1, LEP, WDR3, SLC25A52, SNORA73, ENSG00000213247, PRELID2, SYNPR, DDX56, ENSG00000279283, NEIL1, CDH12, LINC01247, LOC101928952, VGLL4, LOC102724479, ZSCAN10, MTF2, H3-3B, ENSG00000226779, AC092813.2, SRA1, ADCY5,
PFN2, AL080248.1, SNORD101, SLC29A3, PPP1R7, PDCL3, DHX8, EDEM3, SIRAL1, CPTP, ENSG00000251445, PIGS, ENSG00000203416, AGR3, PSMA2, ENSG00000235415, LINC02981, HBS1L, ENSG00000273066, SPDL1, XIST, ENSG00000213724, LOC105379829, ENSG00000229814, ENSG00000278130,
AHNAK, CAMK1D, P2RY2, AL662797.1, NPY1R, AK2, TBC1D12, AC021134.1, COQ10B, ACYP2, ENSG00000232096, SNX12, ENSG00000214973, LEMD3, RPL21P98, G3BP1, ACVR1C, SETD5, MTA3P1, LOC124900377, MRPL57P1, MGA, HACD2, LINC02263, LINC00836,
ENSG00000238076, C19orf47, AC242426.3, MAP1S, TMCO4, SRRT, LOC100420800, ALS2, SLC27A5, ENSG00000223117, AL135746.1, ST18, AC103949.1, CDC25B, PRSS36, TOX2, HPSE2, RTEL1, STT3B, TRAP1, ENSG00000213839, SYNJ1, ENSG00000225770, UGGT1, GOT2,
FAM161B, EFR3B, KRTCAP3, NCOA7, PEPD, PANK3P1, KPNB1P1, PSMB10, EEF1A1P2, AC117394.2, STIL, LSG1, APAF1, SSH1, RPL21P87, FUT8, ZNF280D, ENSG00000219095, THRB, GAA, NTNG1, HLMR1, ENSG00000259545, P2RX2, FAM114A2,
COX16P1, PMS2P12, SMBD1P, IL17A, TSR2, DNAH6, AC092535.4, MLLT10, ENSG00000224476, ANKHD1-EIF4EBP3, ENSG00000226774, LIME1, LINC02737, ZNF267, ENSG00000248336, AC087897.2, GPATCH2, CFAP221, ENSG00000273933, PCSK4, ENSG00000213018, EPCIP-AS1, ENSG00000279724, CFAP65, INAFM1,
NACA2, MTCYBP6, H3P42, TBPL1, TAF9, DXO, LOC105375168, RN7SKP226, RPS11P2, GZF1, H3-5, ENSG00000197912, ACOT6, TRPT1, SLC5A4, ELMOD3, MFF, AL118558.3, ENSG00000280817, PAXBP1, AL583856.2, POLR2K, FH, AC003986.2, GAPVD1,
MYLK3, ENSG00000232445, C19orf67, DCP2, KLHL2, GPM6A, RAB8A, LINC00424, ENSG00000259308, CMBL, LINC01210, PPFIA1, EDEM1, HTT, AL121890.3, ENSG00000225531, NBEAP4, AL589182.1, ENSG00000277718, TRBJ1-6, POPDC1, LNCSRLR, POLI, ZNF606, COA6-AS1,
C6, LOC124901582, TMEM150A, ENSG00000263505, RNU6-288P, CHCHD2, ZNF682, GYG1P1, CD200, PIN4, ENSG00000269458, PSMA8, RBM22, ENSG00000224806, MEIKIN, PLEKHM3, ABCB8, ENSG00000273269, CCDC47, ENSG00000218125, CERS5, GSDMA, TLE6, PDCD5, ENSG00000224238,
MRPS23, RYR1, ENSG00000239941, BCAR1, FOXS1, MCM7, ETV5-AS1, RPL10AP1, IER3, MAD2L2, PLSCR2, MIR6747, GALNT9, TRAJ33, RPSAP33, PPIAP52, RN7SL105P, RPS15AP18, CATSPERE, UTP15, AC015574.1, PRMT9, EPPIN, ENSG00000248696, TRIM27,
ENSG00000169075, SPAG17, ENSG00000254310, PTPN12, ZNRF2, LOC124900307, LINC01214, PMS2CL, CISD3, CEMP1, ENSG00000261423, ENSG00000250938, SLC6A2, BRINP3, UQCRC1, NANOGP6, RSPO3, FBXL13, ZBTB14, ITGB4, NSMCE3, IRF4, FAM47E, AL353708.1, CHIC2,
PARP4, GTF2I, C12orf76, PHKB, TM4SF19, CIP2A, AL139349.1, RPL37P18, MGAT4B, AC023043.4, P2RX5, TSPY26P, ZFP41, MIR3613, COMMD2, CCER2, LRRFIP2, ENSG00000282413, DUSP15, MAP3K7CL, OR7H1P, THAP1, ENSG00000240790, ENSG00000227240, SYMPK,
UFD1-AS1, PLA2G10P1, ZNF771, CLEC16A, LOC105379230, ZYX, EAPP, ZNF580, ENSG00000255442, ENSG00000215486, ENSG00000252211, NDUFB8, ENSG00000262959, JSRP1, NFE2, MIR5704, CARD8, RNU6-610P, FHP1, MCC, ENSG00000118976, IGLV1-44, PNLIPRP1, MAML3, RNF139,
ENSG00000237922, ADCK1, CDIPT, DNAJC25, AP005262.2, APPBP2, ASPSCR1, ENSG00000283577, GABBR2, ZNF324B, ERN1, ALG2, PPP6R3, HYAL3, ENSG00000265257, PLD4, TMEM45B, AGFG2, NIPBL, AC004494.1, LOC729998, LINC01970, ENSG00000244245, SLC7A6, HNRNPA1,
SAP30BP, MIR577, STX16, CAMK2G, PPP3R2, EXOSC8, AMPD3, FMN2, RPL31P53, PIH1D2, IMMT, TBP, SEPTIN7P11, OSBPL10-AS1, FKBP4P6, RPL8P4, PIGF, TTC23, TLN1, ENSG00000253288, CACNA1B, FGF1, STK4, MIR6761, ENSG00000271175,
AL133243.2, CARTPT, AL035250.1, HMGN1, AL391069.3, AL161896.1, ENSG00000234515, DPYSL4, ENSG00000200131, ENSG00000220884, ABCA6, KLRC1, USF2, IL9RP6, TRHDE, PAIP1, ENSG00000259925, ENSG00000213391, SEMA4C, AC022874.1, CAMLG, NOP53, GMCL1, SLC25A12, MYLIP
